lumbar neuron
Caenorhabditis elegans, WormBase anatomy annotations

neuron in lumbar ganglion.

Identifier: WBbt:0006802
Parent terms: is a tail neuron; part of lumbar ganglion
Child terms with annotated genes: lumbar left ganglion neuron (2470); lumbar right ganglion neuron (2140)
Further genes annotated only to more specific terms: 2817

Genes expressed here (4):
- gly-2 (Alpha-1,6-mannosylglycoprotein 6-beta-N-acetylglucosaminyltransferase): WBPaper00005377
- kin-29 (Serine/threonine-protein kinase kin-29): WBPaper00005098
- srr-10 (Serpentine Receptor, class R): partial, WBPaper00050558
- tba-1 (Tubulin alpha chain): WBPaper00002176
